adeB KO iModulon
Acinetobacter baumannii AB5075, iModulonDB, dataset precise139

Regulator: AdeR
Function: Effect of adeB knockout
Category: Genomic
Overlap with the known regulon: precision 6%, recall 100%
Method: independent component analysis of an RNA expression compendium
Expression variance explained: 0.91%

Member genes:
- ABUW_0259: sulfate transporter [Inorganic ion transport and metabolism]
- qseC (ABUW_0829): two-component system sensor kinase [Signal transduction mechanisms]
- ABUW_1352: hypothetical protein [Function unknown]
- adeA (ABUW_1974): multidrug efflux protein AdeA [Cell wall/membrane/envelope biogenesis]
- adeB (ABUW_1975): multidrug efflux protein AdeB [Defense mechanisms]
- adeC (ABUW_1976): multidrug efflux protein AdeC [Cell wall/membrane/envelope biogenesis]
- ABUW_1977: alpha/beta fold family hydrolase [Function unknown]
- ABUW_2006: hypothetical protein
- ABUW_2007: hypothetical protein
- ABUW_2017: hypothetical protein
- ABUW_2018: hypothetical protein
- ABUW_2028: hypothetical protein
- ABUW_2029: hypothetical protein
- ABUW_2576: hypothetical protein [Function unknown]
- ABUW_2577: type VI secretion system lysozyme-related protein [Function unknown]
- ABUW_2578: type VI secretion system effector, Hcp1 family [Function unknown]
- ABUW_2579: type VI secretion protein, EvpB/family [Function unknown]
- ABUW_2580: type VI secretion protein, family [Function unknown]
- ABUW_2581: hypothetical protein
- ABUW_2582: hypothetical protein [Function unknown]
- ABUW_2583: binding-protein-dependent transport systems inner membrane component [Inorganic ion transport and metabolism]
- ABUW_2585: ABC transport system substrate-binding protein [Inorganic ion transport and metabolism]
- ABUW_2589: transcriptional regulator, DUF24 family [Transcription]
- ABUW_2590: NADPH oxidoreductase [Function unknown]
- uca (ABUW_2591): urea amidolyase [Amino acid transport and metabolism]
- ABUW_2593: urea carboxylase-associated protein 2 [Function unknown]
- ABUW_2595: hypothetical protein [Function unknown]
- ABUW_2598: hypothetical protein
- ABUW_2599: hypothetical protein
- ABUW_2600: hypothetical protein
- ABUW_2601: Sel1 repeat family
- ABUW_2602: voltage-gated chloride channel [Inorganic ion transport and metabolism]
- bccA (ABUW_2603): carbamoyl-phosphate synthase [Lipid transport and metabolism]
- mumR (ABUW_2609): transcriptional regulator, LysR-type [Transcription]
- ABUW_2610: hypothetical protein
- ABUW_2611: hypothetical protein
- ABUW_2612: hypothetical protein
- ABUW_2613: RHS family protein [Cell wall/membrane/envelope biogenesis]
- ABUW_2616: hypothetical protein
- ABUW_2617: RHS family protein [Cell wall/membrane/envelope biogenesis]
- ABUW_2618: putative VGR-related protein [Function unknown]
- ABUW_2619: putative class A beta-lactamase [Defense mechanisms]
- ABUW_2620: GCN5-related N-acetyltransferase [Transcription]
- ABUW_2621: hypothetical protein
- ABUW_2622: hypothetical protein
- ABUW_2623: 3-hydroxyacyl-CoA dehydrogenase [Lipid transport and metabolism]
- ABUW_2624: hypothetical protein
- ABUW_2626: hypothetical protein
- ABUW_2627: hypothetical protein [Function unknown]
- pcaK2 (ABUW_2628): 4-hydroxybenzoate transporter [Amino acid transport and metabolism]
- ABUW_2630: lipid A biosynthesis lauroyl acyltransferase [Cell wall/membrane/envelope biogenesis]
- ABUW_2632: inner membrane transport protein YbiF [Function unknown]
